GO term: growth hormone-releasing hormone receptor binding
Species: Homo sapiens
Database: Gene Ontology annotations
Description: Binding to a growth hormone-releasing hormone receptor.
Identifier: GO:0031770
Parent terms: is a neuropeptide receptor binding
Aspect: molecular function
Evidence codes: IBA biological aspect of ancestor; IEA electronic annotation; IPI physical interaction

Genes annotated directly (1):
- GHRH (growth hormone releasing hormone): enables, IPI with GHRHR PMID:1333056; IPI with GHRHR PMID:7680413; IBA; IEA
